SKO1 (Sko1p)
Saccharomyces cerevisiae, TFLink, small-scale evidence

Targets (19):
- GRE2 (methylglyoxal reductase (NADPH-dependent) GRE2): array technology/partial DNA sequence identification by hybridization,chromatin immunoprecipitation array,chromatin immunoprecipitation assay,northern blot,protein complementation assay [GTRD,Yeastract]; PMID 19487574, 11401713, 11230135, 18201562, 20385592, 27924024 and 5 more
- ROX1 (Rox1p): chromatin immunoprecipitation array,chromatin immunoprecipitation assay,reverse transcription pcr [GTRD,Yeastract]; PMID 19487574, 16087739, 27924024, 24170807, 22973550
- GLR1 (glutathione-disulfide reductase GLR1): northern blot [Yeastract]; PMID 11401713, 24170807
- ENA1 (Na(+)/Li(+)-exporting P-type ATPase ENA1): chromatin immunoprecipitation array,chromatin immunoprecipitation assay,electrophoretic mobility shift assay,tag visualisation by enzyme assay [GTRD,Yeastract]; PMID 19487574, 11230135, 9858577, 27924024, 24170807, 22973550 and 1 more
- SUC2 (beta-fructofuranosidase SUC2): northern blot [Yeastract]; PMID 1437546, 24170807
- YML131W (uncharacterized protein): array technology/partial DNA sequence identification by hybridization,chromatin immunoprecipitation array,chromatin immunoprecipitation assay,northern blot [Yeastract]; PMID 19487574, 11401713, 20385592, 24170807, 18931682
- SFA1 (bifunctional alcohol dehydrogenase/S-(hydroxymethyl)glutathione dehydrogenase): chromatin immunoprecipitation array,northern blot [Yeastract]; PMID 19487574, 11401713, 24170807
- GSH1 (glutamate--cysteine ligase): northern blot [Yeastract]; PMID 15565582, 24170807
- SPS100 (Sps100p): chromatin immunoprecipitation array,chromatin immunoprecipitation assay,northern blot [Yeastract]; PMID 19487574, 23435728, 24170807, 18931682
- MOT3 (Mot3p): chromatin immunoprecipitation array,chromatin immunoprecipitation assay,reverse transcription pcr [GTRD,Yeastract]; PMID 15343339, 16087739, 16709784, 27924024, 24170807, 22973550
- MGA1 (Mga1p): array technology/partial DNA sequence identification by hybridization,chromatin immunoprecipitation array,chromatin immunoprecipitation assay,reverse transcription pcr [GTRD,Yeastract]; PMID 19487574, 16087739, 20385592, 27924024, 24170807, 22973550 and 1 more
- GRE1 (Gre1p): chromatin immunoprecipitation assay,northern blot [Yeastract]; PMID 23435728, 24170807, 18931682
- YCT1 (Yct1p): tag visualisation by enzyme assay [Yeastract]; PMID 24170807, 29982432
- YPR1 (trifunctional aldehyde reductase/carbonyl reductase (NADPH)/glucose 1-dehydrogenase (NADP(+)) YPR1): array technology/partial DNA sequence identification by hybridization,chromatin immunoprecipitation array,chromatin immunoprecipitation assay,northern blot [Yeastract]; PMID 19487574, 20385592, 24170807, 10825197, 18931682
- HAL1 (Hal1p): chromatin immunoprecipitation array,northern blot,tag visualisation by enzyme assay [Yeastract]; PMID 24170807, 19487574, 11113177, 11230135
- MSN2 (stress-responsive transcriptional activator MSN2): chromatin immunoprecipitation array,chromatin immunoprecipitation assay,reverse transcription pcr [GTRD,Yeastract]; PMID 19487574, 16087739, 16709784, 27924024, 24170807, 22973550
- COS8 (Cos8p): tag visualisation by enzyme assay [Yeastract]; PMID 12051917, 24170807
- AHP1 (thioredoxin peroxidase AHP1): chromatin immunoprecipitation array,chromatin immunoprecipitation assay,northern blot [GTRD,Yeastract]; PMID 19487574, 11401713, 18201562, 27924024, 24170807, 22973550 and 1 more
- PTP3 (tyrosine protein phosphatase PTP3): chromatin immunoprecipitation array,chromatin immunoprecipitation assay,reverse transcription pcr [Yeastract]; PMID 19487574, 16087739, 24170807, 22973550
